# nucleotide-sugar transmembrane transporter activity

Organism: Aspergillus nidulans FGSC A4
Source: Gene Ontology annotations
Aspect: molecular function
Evidence codes: IBA biological aspect of ancestor

Enables the transfer of a nucleotide-sugar from one side of a membrane to the other. A nucleotide-sugar is any nucleotide in which the distal phosphoric residue of a nucleoside 5'-diphosphate is in glycosidic linkage with a monosaccharide or monosaccharide derivative.

Genes annotated directly (1):
- ANIA_10604 (uncharacterized protein): enables, IBA

Further genes annotated to more specific terms (5):
ANIA_04209, ANIA_10676, gmt1, gmt2, hut1

Identifier: GO:0005338
Parent terms: is a organophosphate ester transmembrane transporter activity; is a nucleobase-containing compound transmembrane transporter activity; is a carbohydrate derivative transmembrane transporter activity
Child terms with annotated genes: pyrimidine nucleotide-sugar transmembrane transporter activity (3); purine nucleotide-sugar transmembrane transporter activity (2)
